# 4-hydroxyproline degradation I

Organism: Mus musculus
Source: MouseCyc, ConsensusPathDB

Genes (5):
- ENSMUSG00000111321
- Got1 (glutamic-oxaloacetic transaminase 1, soluble)
- Got1l1 (glutamic-oxaloacetic transaminase 1-like 1)
- Prodh (proline dehydrogenase)
- Prodh2 (proline dehydrogenase (oxidase) 2)
